response to muscle stretch
Homo sapiens, Harmonizome dataset GO Biological Process Annotations 2025

Any process that results in a change in state or activity of a cell or an organism (in terms of movement, secretion, enzyme production, gene expression, etc.) as a result of a myofibril being extended beyond its slack length. (Gene Ontology, GO_0035994)

Link: http://amigo.geneontology.org/amigo/term/GO:0035994
Set type: biological process
Association: gene-biological process associations from curated gene annotations
Measurement: association by literature curation

Genes (15):
ANKRD1, CAV3, CDH2, CSRP3, CTNNB1, DMD, GSN, NPPA, PIK3CA, PTK2, RYR2, SLC8A1, SLC9A1, TCAP, TTR
